microRNA set: Laptm4b
Species: Mus musculus
Database: miEAA, NPInter mature

microRNAs (8):
- mmu-miR-1953
- mmu-miR-1958
- mmu-miR-200b-3p
- mmu-miR-200c-3p
- mmu-miR-23a-3p
- mmu-miR-23b-3p
- mmu-miR-429-3p
- mmu-miR-6240
